Phenotype: abnormal nerve fiber response
Species: Rattus norvegicus
Database: Rat Genome Database, Mammalian Phenotype annotations
Description: anomaly in the electrophysiological recordings from a single or several nerve fiber(s)
Identifier: MP:0003477
Synonyms: abnormal nerve fibre response
Parent terms: is a abnormal nervous system electrophysiology
Child terms with annotated genes: abnormal nerve fiber response intensity (1)

Genes whose perturbation gives this phenotype (1):
- Depdc5 (DEP domain containing 5, GATOR1 subcomplex subunit): PMID:26873552

Further genes annotated to more specific terms (1):
Hcn1
